proteoglycan catabolic process
Homo sapiens, Gene Ontology annotations

The chemical reactions and pathways resulting in the breakdown of proteoglycans, any glycoprotein in which the carbohydrate units are glycosaminoglycans.

Identifier: GO:0030167
Synonyms: proteoglycan breakdown; proteoglycan catabolism; proteoglycan degradation
Parent terms: is a proteoglycan metabolic process; is a glycoprotein catabolic process
Child terms with annotated genes: heparan sulfate proteoglycan catabolic process (12); chondroitin sulfate proteoglycan catabolic process (6); dermatan sulfate proteoglycan catabolic process (4); heparin proteoglycan catabolic process (1); keratan sulfate proteoglycan catabolic process (2)
Aspect: biological process
Evidence codes: IDA direct assay; IEA electronic annotation; ISS sequence or structural similarity

Genes annotated directly (4):
- ADAMTS12 (ADAM metallopeptidase with thrombospondin type 1 motif 12): involved in, IDA PMID:17895370
- ADAMTS20 (ADAM metallopeptidase with thrombospondin type 1 motif 20): involved in, ISS; IEA
- ADAMTS4 (ADAM metallopeptidase with thrombospondin type 1 motif 4): involved in, IDA (occurs in extracellular region; has input ACAN) PMID:14744861
- BTK (Bruton tyrosine kinase): involved in, IEA

Further genes annotated to more specific terms (19):
ARSB GALNS GLB1 GNS GPC1 GUSB HEXA HEXB HGSNAT HPSE HPSE2 HYAL1 HYAL4 IDS IDUA NAGLU SGSH SULF1 SULF2
